Organism: Homo sapiens
Source: DisGeNET, curated associations
Class: Disease or Syndrome

Associated genes (6):
- C1R (complement C1r): score 0.30; CTD; 1 papers
- C3 (complement C3): score 0.30; CTD; 1 papers
- F2 (coagulation factor II, thrombin): score 0.30; CTD; 1 papers
- GSN (gelsolin): score 0.30; CTD; 1 papers
- TF (transferrin): score 0.30; CTD; 1 papers
- AOC3 (amine oxidase copper containing 3): score 0.30; CTD; 1 papers

Disease: Paratuberculosis
UMLS: C0030524
